GO term: recycling endosome membrane
Species: Arabidopsis thaliana
Database: Gene Ontology annotations
Description: The lipid bilayer surrounding a recycling endosome.
Identifier: GO:0055038
Parent terms: is a endosome membrane; part of recycling endosome
Aspect: cellular component
Evidence codes: IBA biological aspect of ancestor

Genes annotated directly: is active in, IBA (5):
- SC3 (secretory carrier 3)
- SCAMP3 (Secretory carrier membrane protein (SCAMP) family protein)
- SCAMP2 (Secretory carrier membrane protein (SCAMP) family protein)
- SCAMP5 (SCAMP family protein)
- SCAMP4 (Secretory carrier membrane protein (SCAMP) family protein)
